# Mycosis Fungoides

Organism: Homo sapiens
Source: DisGeNET, all sources
Class: Neoplastic Process

Score 0.3 or more (3):
- TNFRSF1B (TNF receptor superfamily member 1B)
- CD28 (CD28 molecule)
- CTLA4 (cytotoxic T-lymphocyte associated protein 4)

Score 0.1 to 0.3 (2):
- TNFRSF8 (TNF receptor superfamily member 8)
- TRBV20OR9-2 (T cell receptor beta variable 20/OR9-2 (non-functional))

Score below 0.1, mostly text-mined (246):
TP53, IL2, MIR155, CDKN2A, DPP4, IFNG, IL4, PTEN, STAT3, TRB, TRBV16, TRBV7-9, TRBC1, AKT1, CCR4, HLA-DQB1, IL10, IL17A, PIK3CA, TNF, IL32, TOX, FOXP3, TSPYL2, NAV3,
ALK, FAS, CD40LG, CDKN2B, CCR10, IL6, NCAM1, PIK3CB, PIK3CD, PIK3CG, STAT4, TRG, TRGC1, TARP, B2M, CXCR3, HLA-B, HLA-DRB1, IL7, IL15, IL16, IRF4, JUNB, KIR3DL2, NOTCH1,
MAPK1, PTGS2, PTPRC, CCL21, CXCL11, VEGFA, VEGFC, CCL27, SMUG1, CADM1, MIR223, MIR93, LINC02605, ACVRL1, PARP1, ANPEP, ARG1, CCND1, BCL2, BCL7A, BCR, BRCA2, CASP8, CBL, CD7,
MS4A1, CD40, CD44, CDO1, CREB1, CRK, MAPK14, CTNNB1, CTSB, DEFB1, DEFB4A, E2F1, EPHB2, FGF2, FGF3, FGFR1, FKBP4, FKBP5, FLT4, MTOR, FUT4, GATA3, GNAO1, GNAS, GRN,
GZMB, HDAC2, HELLS, HHEX, HLA-A, HLA-DPB1, HLA-DQB2, HLA-G, HNRNPK, HRAS, ICAM3, IFNA1, IFNA13, IL1B, IL5, IL9, IL13, ITGAM, ITGB2, JAK2, JAK3, JUND, KIT, KRT1, LGALS1,
LPP, LTA, MEF2C, MKI67, MLH1, MMP1, MMP2, MMP9, MTAP, MT-CO2, MYBL2, MYCL, NKG7, NOS1, NOS2, NPM1, PAK1, PDCD1, PKM, PPP1R1A, PSMB6, RAF1, RPE65, SATB1, SCT,
CCL5, CCL20, CXCL12, SELL, SELPLG, SLPI, SS18, MAP3K7, TGFB1, TLR2, TLR4, NR2C2, TNFRSF4, UCHL1, UVRAG, VDR, WNT1, YY1, ZNF217, CXCR4, AIMP2, NR4A3, TCL1A, TP63, SOCS1,
CFLAR, SOCS3, USP14, USP2, TRIP13, GRAP2, TCL1B, TCIRG1, AHSA1, PDPN, CKAP4, ACSBG1, KLK5, PART1, RNF19A, DNM3, POLDIP2, INTS1, SGSM3, DLL1, TRBV5-7, TRBJ2-7, TRBJ2-1, CD274, ERVW-1,
TLR7, IL23A, GDE1, TLR9, SOX18, KRT20, RHOF, ATF7IP, DEFB103B, DIABLO, DUSP22, INTS2, MIB1, NFKBIZ, BCL11B, RAPH1, RNF34, PPP1R2C, HM13, SHARPIN, QTRT1, HAVCR2, PWWP3A, IL33, GNG8,
IL17F, RBM45, PLA2G4D, MALAT1, IL31, MIR122, MIR126, MIR17, MIR21, MIR34A, DEFB103A, MIR326, CDKN2B-AS1, HBD, DEFB4B, ERVK-2, ERVK-12, ERVK-22, ERVK-11, LUNAR1, MTCO2P12

UMLS: C0026948
